Organism: Homo sapiens
Source: Harmonizome dataset HPO Gene-Disease Associations
Set type: phenotype
Association: gene-phenotype associations by mapping disease genes to disease phenotypes
Measurement: association by data aggregation

Genes (965):
AAAS, AARS2, AASS, ABAT, ABCA1, ABCA12, ABCA4, ABCA5, ABCB7, ABCC6, ABCC8, ABCD1, ABHD12, ABHD5, ACO2, ACOX1, ACP2, ACTA1, ADA2, ADAR, ADCY5, ADGRG1, ADGRV1, ADSL, AFG3L2,
AGA, AHI1, AIFM1, AIMP1, AIP, AIPL1, ALAD, ALDH18A1, ALDH3A2, ALDH5A1, ALG11, ALG13, ALG3, ALG6, ALOX12B, ALS2, AMACR, AMPD2, AMT, ANG, ANK3, ANO10, ANO3, ANOS1, AP1S2,
AP4B1, AP4E1, AP4M1, AP4S1, AP5Z1, APOA1, APOB, APOE, APP, APTX, ARFGEF2, ARG1, ARHGAP31, ARHGEF9, ARID1B, ARL13B, ARL2BP, ARL6, ARNT2, ARSA, ARX, ASAH1, ASL, ASNS, ASPA,
ASPNAT, ASS1, ATCAY, ATL1, ATM, ATN1, ATP10A, ATP13A2, ATP1A2, ATP1A3, ATP2B3, ATP6AP2, ATP7A, ATP7B, ATP8A2, ATPAF2, ATRX, ATXN1, ATXN10, ATXN2, ATXN3, ATXN7, ATXN8, ATXN8OS, AUH,
B3GALNT2, B3GALT6, B4GALNT1, B9D1, BAZ1B, BBS1, BBS10, BBS12, BBS2, BBS4, BBS5, BBS7, BBS9, BCAP31, BCKDHA, BCKDHB, BCR, BCS1L, BEAN1, BEST1, BICD2, BMP15, BRAF, BRAT1, BRCA2,
BRIP1, BSCL2, BTD, C19orf12, C4A, C9orf72, CA2, CA4, CA8, CACNA1A, CACNA1D, CACNA1S, CACNB4, CAMTA1, CAPN3, CASK, CAV1, CBS, CC2D2A, CCT5, CDH23, CDHR1, CDK4, CDKL5, CDKN2A,
CDKN2B, CDKN2D, CEP164, CEP290, CEP41, CERKL, CFAP418, CHCHD10, CHD7, CHL1, CHMP1A, CHMP2B, CIB2, CISD2, CLCF1, CLCN2, CLIC2, CLIP2, CLN3, CLN5, CLN6, CLN8, CLP1, CLPP, CLRN1,
CNGA1, CNGB1, CNTN4, COA5, COASY, COG4, COG5, COL18A1, COL4A1, COL4A2, COL6A1, COL6A2, COL6A3, COLEC11, COQ2, COQ8A, COQ9, COX10, COX14, COX15, COX20, COX6B1, CP, CPLANE1, CPS1,
CPT1A, CRB1, CRBN, CREBBP, CRKL, CRLF1, CRX, CRYAB, CSF1R, CSPP1, CSTB, CTC1, CTDP1, CTLA4, CTNNB1, CTNS, CTSD, CTSF, CUL4B, CYB5R3, CYFIP1, CYP27A1, CYP2U1, CYP7B1, DARS1,
DARS2, DBT, DCAF17, DCTN1, DCX, DDC, DDHD1, DDHD2, DGUOK, DHCR24, DHCR7, DHDDS, DHFR, DKC1, DLAT, DLD, DMPK, DNAJC19, DNAJC5, DNAJC6, DNASE1L3, DNMT1, DOCK6, DOCK8, DPAGT1,
DPM1, DPYD, DPYS, DRD2, DUSP6, DYNC1H1, EARS2, EDNRB, EEF2, EIF2AK3, EIF2B1, EIF2B2, EIF2B3, EIF2B4, EIF2B5, EIF4G1, ELN, ELOVL4, ELOVL5, ELP1, EMX2, EOGT, EPM2A, ERCC1, ERCC2,
ERCC3, ERCC4, ERCC5, ERCC6, ERCC8, ERF, ERLIN2, ETHE1, EXOSC3, EXT1, EXT2, EYA1, EYS, EZH2, FA2H, FAH, FAM161A, FANCA, FANCB, FANCC, FANCD2, FANCE, FANCF, FANCG, FANCI,
FANCL, FANCM, FASTKD2, FBXL4, FBXO7, FEZF1, FGF14, FGF17, FGF8, FGFR1, FHL1, FIG4, FKRP, FKTN, FLNA, FLRT3, FMR1, FOXG1, FOXI1, FOXP2, FOXRED1, FSCN2, FSHR, FTL, FTO,
FUCA1, FUS, FXN, GABRD, GAD1, GALC, GALT, GAMT, GAN, GARS1, GBA1, GBA2, GBE1, GCDH, GCH1, GCSH, GDF3, GDF6, GFAP, GFM1, GIGYF2, GJA1, GJB1, GJB2, GJB6,
GJC2, GLB1, GLDC, GLRA1, GLRB, GLUL, GLYCTK, GM2A, GMPPA, GMPPB, GNAL, GNAQ, GOSR2, GPHN, GPI, GRIN2A, GRM1, GRN, GSS, GTF2I, GTF2IRD1, GUCA1B, GUCY1A1, GUCY2D, HARS1,
HARS2, HCN1, HDAC8, HEPACAM, HESX1, HEXA, HEXB, HFE, HIC1, HLA-B, HLA-DPB1, HLCS, HMBS, HPGD, HPRT1, HRAS, HS6ST1, HSD17B10, HSD17B4, HSPD1, HSPG2, HTRA1, HTRA2, HTT, HYCC1,
IDH1, IDH2, IDH3B, IDUA, IFIH1, IFT140, IFT172, IFT27, IKBKG, IL10, IL12RB2, IL17RD, IL23R, IMPDH1, IMPG2, INPP5E, INVS, IQCB1, ITM2B, ITPR1, JAM3, JPH3, KANK1, KCNA1, KCNAB2,
KCNC3, KCND3, KCNJ10, KCNJ13, KCNJ2, KCNQ2, KCNQ3, KCNT1, KCTD7, KDM5C, KDM6A, KIF11, KIF1A, KIF1C, KIF2A, KIF5A, KIF5C, KIF7, KISS1R, KIT, KIZ, KLHL7, KRAS, L1CAM, L2HGDH,
LAMA1, LAMB2, LARGE1, LARS2, LBR, LCA5, LDHA, LETM1, LIAS, LIMK1, LINS1, LMBRD1, LMNB1, LORICRIN, LRAT, LRPPRC, LRRK2, LYRM7, LYST, LZTFL1, MAK, MAN2B1, MAPK1, MAPT, MARS2,
MAT1A, MATR3, MBD5, MC1R, MCCC1, MCCC2, MCOLN1, MCPH1, MECP2, MED17, MEFV, MEOX1, MERTK, MFN2, MFSD8, MKKS, MKS1, MLC1, MLH1, MMACHC, MMADHC, MMUT, MOCS1, MOCS2, MPV17,
MPZ, MRE11, MRPS22, MSH2, MSH6, MT-ATP8, MT-CO1, MT-CO2, MT-CO3, MT-ND1, MT-ND4, MT-ND5, MT-ND6, MT-TE, MT-TF, MT-TH, MT-TK, MT-TL1, MT-TP, MT-TQ, MT-TS1, MT-TS2, MT-TW, MTFMT, MTHFR,
MTO1, MTPAP, MTR, MTRFR, MTTP, MVK, MYD88, MYO5A, MYO7A, NAA10, NAGA, NALCN, NDE1, NDN, NDP, NDUFA1, NDUFA10, NDUFA11, NDUFA12, NDUFA2, NDUFA9, NDUFAF1, NDUFAF2, NDUFAF3, NDUFAF4,
NDUFAF5, NDUFAF6, NDUFB3, NDUFB9, NDUFS1, NDUFS2, NDUFS3, NDUFS4, NDUFS6, NDUFS7, NDUFS8, NDUFV1, NDUFV2, NEB, NEK2, NELFA, NEU1, NEXMIF, NF1, NF2, NFIX, NHLRC1, NIPA1, NIPBL, NKX2-1,
NME1, NMNAT1, NOD2, NOP56, NOTCH1, NOTCH3, NPC1, NPC2, NPHP1, NPHP3, NPHP4, NR2E3, NR4A2, NR5A1, NRL, NSD1, NSD2, NSMF, NSUN2, NT5C2, NTNG1, NUBPL, NUP62, OCA2, OCLN,
OFD1, OGDH, OPA1, OPA3, OPHN1, OTC, OTX2, PAFAH1B1, PAH, PALB2, PANK2, PARK7, PAX1, PAX3, PAX6, PC, PCARE, PCBD1, PCCA, PCCB, PCDH15, PCNA, PDCD10, PDE6A, PDE6B,
PDE6D, PDE6G, PDE8B, PDGFB, PDGFRB, PDHA1, PDHX, PDP1, PDYN, PDZD7, PET100, PEX1, PEX10, PEX11B, PEX12, PEX13, PEX14, PEX16, PEX19, PEX2, PEX26, PEX3, PEX5, PEX6, PEX7,
PFN1, PGK1, PGM3, PHGDH, PHYH, PIGA, PIGN, PIK3R5, PINK1, PLA2G6, PLCB1, PLP1, PMM2, PMP22, PMS2, PNKD, PNKP, PNP, PNPLA6, POLA1, POLG, POLR3A, POLR3B, POMGNT1, POMT1,
POMT2, POT1, PPP2R2B, PPT1, PQBP1, PRCD, PRDM16, PRF1, PRICKLE1, PRICKLE2, PRKCG, PRKN, PRKRA, PRNP, PROK2, PROKR2, PROM1, PRPF3, PRPF31, PRPF4, PRPF6, PRPF8, PRPH2, PRPS1, PRRT2,
PRSS12, PRTN3, PSAP, PSAT1, PSEN1, PSMB8, PSMC3IP, PTEN, PTPN22, PTS, QARS, QDPR, RAB18, RAB27A, RAB3GAP1, RAB3GAP2, RAD21, RAD50, RAD51C, RANBP2, RARS2, RASA1, RBP3, RBPJ, RD3,
RDH12, REEP1, REEP2, RETREG1, RFC2, RGR, RHO, RLBP1, RNASEH2A, RNASEH2B, RNASEH2C, RNASET2, RNF168, RNF170, RNF216, RNU4ATAC, ROGDI, ROM1, RP1, RP2, RP9, RPE65, RPGR, RPGRIP1, RPGRIP1L,
RPIA, RPS6KA3, RRM2B, RTEL1, RTN2, RTTN, RUBCN, RYR1, SACS, SAG, SAMHD1, SCARB2, SCN1A, SCN2A, SCN4A, SCN8A, SCP2, SDCCAG8, SDHA, SDHAF1, SEMA3A, SEMA3E, SEMA4A, SEPSECS, SERAC1,
SERPINI1, SETBP1, SETX, SFXN4, SGCE, SHH, SIGMAR1, SIL1, SIX3, SKI, SLC12A3, SLC12A6, SLC16A2, SLC17A5, SLC19A2, SLC19A3, SLC1A3, SLC20A2, SLC25A12, SLC25A15, SLC25A19, SLC25A22, SLC26A4, SLC2A1, SLC2A3,
SLC30A10, SLC33A1, SLC39A4, SLC46A1, SLC4A1, SLC52A2, SLC52A3, SLC6A19, SLC6A3, SLC6A5, SLC6A8, SLC7A14, SLC9A6, SLCO2A1, SLX4, SMAD4, SMARCB1, SMC1A, SMC3, SMPD1, SNAI2, SNAP29, SNCA, SNCB, SNRNP200,
SNRPN, SOD1, SOX10, SOX2, SOX3, SPART, SPAST, SPATA7, SPG11, SPG21, SPG7, SPR, SPRY4, SPTAN1, SPTBN2, SQSTM1, SRPX2, ST3GAL3, ST3GAL5, STAMBP, STAT4, STUB1, STXBP1, SUCLA2, SUCLG1,
SUMF1, SUOX, SURF1, SYNE1, SYNGAP1, SYNJ1, SYT14, TACO1, TACR3, TAF1, TAF2, TARDBP, TARS2, TAT, TBC1D20, TBC1D24, TBL2, TBP, TBX2, TBX4, TCF4, TCN2, TCTN1, TCTN2, TCTN3,
TDP1, TECPR2, TERC, TERT, TFG, TGFB1, TGM6, TH, THAP1, TIMM8A, TINF2, TLR4, TMEM138, TMEM216, TMEM231, TMEM237, TMEM67, TMEM70, TNFRSF11A, TNNT1, TOPORS, TOR1A, TP53, TPI1, TPK1,
TPP1, TRAPPC11, TREM2, TREX1, TRIM32, TRPV4, TSC1, TSEN2, TSEN54, TSFM, TTBK2, TTC19, TTC8, TTPA, TTR, TUB, TUBA1A, TUBB, TUBB2B, TUBB3, TUBB4A, TUBG1, TUBGCP6, TUFM, TULP1,
TWNK, TYROBP, UBE3A, UCHL1, UGT1A1, UQCRQ, UROC1, UROD, USH1C, USH1G, USH2A, VAMP1, VARS2, VHL, VLDLR, VPS13A, VPS35, VPS37A, VPS53, VRK1, WASHC4, WASHC5, WDPCP, WDR11, WDR45,
WDR62, WDR81, WFS1, WHRN, WWOX, XPA, YWHAE, ZC4H2, ZFP90, ZFYVE26, ZFYVE27, ZNF335, ZNF423, ZNF513, ZNF592

Set: abnormality of central motor function
An anomaly of the control or production of movement in the central nervous system. (Human Phenotype Ontology, HP_0011442)
Link: http://compbio.charite.de/hpoweb/showterm?id=HP:0011442
